Transcription factor: CENPT (centromere protein T)
Species: Homo sapiens
Database: ChEA3 tissue library, hematopoietic
Content: genes co-expressed with the factor in samples of this tissue

Co-expressed genes (300):
RHOT2, MINK1, KRT2, TBC1D10C, TAF6L, ZAP70, TRBJ1-6, MT3, HMGB3P32, SUPT5H, AC007326.12, MTND3P16, CYCSP40, IL2RB, CDHR1, ACIN1, TAS2R14, TRBJ1-4, ARMC5, OR2G2, ILF2P2, CRIPTOP5, LMF2, AC018880.1, TRPV5,
RP5-1132H15.2, CTD-2267D19.4, FMO11P, MMP23A, ANAPC2, SASH3, HGS, RP11-293K19.1, RP11-815I9.5, MSANTD3, SIRPAP1, SIGIRR, SLC25A51P3, ACADVL, RPL35AP12, PVRIG, CTD-2555K7.3, PLEKHF1, RPL5P16, NEURL4, USP20, RP11-216M21.4, RP5-892G5.2, COPE, FGD3,
ZNF33CP, DOC2GP, CD247, ARHGAP4, ACAP1, PTPRCAP, MARCHF8, GS1-124K5.8, PRF1, CORO1A, SH2D1B, SGSM3, HLA-E, AP2M1, COX6A2, PTGDR, TMC6, NUCB1, XCL1, APMAP, CD7, CPSF1, ACTG1P13, DPP7, XAB2,
SRRT, TOR2A, OSBPL5, GZMM, UNC13D, PRPF6, RP11-420H19.1, CTD-2267D19.7, TELO2, FBXW5, WASH5P, HSPE1P14, NAPRT, ENPP7P2, ADGRE5, KIAA0319L, LMAN2, DUSP21, CAPN1, CLCN7, CIRBP, PSTPIP1, RP11-81M19.1, CXCR6, FTH1P22,
NDOR1, CLIC3, PARP10, PEBP1P1, EIF3G, SLC75A1, RNF145, RP11-1217F2.17, GPS1, RP4-539M6.18, PFKP, CTD-2110K23.1, ARHGEF1, XPO6, RNPS1, DNHD1, ARAF, DDX39B, ADD1, TRGV5P, GPR135, OS9, LRRC3B, GPR108, TSSC4,
CCND3, DCAF15, INPPL1, HDAC10, DGCR2, NME3, PKN1, RP11-1079K10.1, ICAM3, MRPL18, CTA-714B7.4, PYCR2, CFL1, ARHGAP45, CLPTM1, TMEM259, FBXL6, ELOVL1, TSC22D4, DGKZ, RP1-47A17.1, SUN2, TCIRG1, RP11-244H18.4, AAMP,
BAK1, INO80E, UBC, ARHGAP33, FES, PAPSS1, EEF1D, GTF2H4, STK25P1, GS1-259H13.13, TMEM94, EIF4H, SIGLEC7, CHMP1A, USP5, BSG, SCYL1, RASGRP2, TRIP10, SNRNP70, HLA-A, IER2, PNPLA6, LENG8, HCLS1,
SKIC2, RBCK1, TWF2, STARD3, PI4KA, LRCH4, CLASRP, PAF1, ZFYVE27, CD53, ZFP36, GRK2, HLA-B, EWSR1, ARFGAP1, CTSW, SH2D2A, CICP14, ARHGAP9, TRDJ4, ARF1, TYK2, RP11-213G2.3, RNF167, ACADS,
LIMD2, ABTB1, FERMT3, PAXX, KAT2A, HLA-C, SCRN2, TLN1, GPAA1, AKT1, TSC22D3, NPEPL1, TRIM28, SERPINA11, TUBGCP6, ATXN2L, MOB2, AUP1, DRG2, PIEZO1, AC012314.1, AC012314.2, AC012314.3, AC012314.4, AC012314.5,
AC012314.6, RGS14, TP53I13, RP11-958N24.1, DDX39A, MAPK8IP3, AOAH, ZDHHC20P1, RP4-742C19.12, MAN1B1, SLC25A6, ATP13A1, SNRPA, ZMIZ2, DENND1C, RPL28, CHKA, RP11-1212A22.1, HEATR9, PNPLA2, EGLN2, TBC1D9B, ARPC1B, TSPAN32, PFKL,
DUSP5P2, TAGLN2, ABHD16B, FASTK, CHPF2, USP19, BRD2, PTK2B, PRPF31, AGTRAP, LMAN2L, MYO18A, TRMT1, RAB11B, DOK2, PKD1P1, PPAN-P2RY11, MYO15B, AP5Z1, TIGIT, PLCB2, PRSS57, PCSK4, SRRM2, FBRS,
UBA7, ARF5, CDC37, NUMA1, ITGB2, ACTR1B, ZDHHC8, RPL32, ISOC2, MAF1, RALY, IRAK1, GTPBP6, CORO1B, RP4-738P11.3, IKBKG, WDTC1, KIFC2, SIPA1, SHISA5, RAC2, SLC38A10, SEC61A1, SLC10A3, RAB40C
